# Adagrasib

Organism: Homo sapiens
Source: Probes & Drugs

Targets (6):
- SOS1 (SOS Ras/Rac guanine nucleotide exchange factor 1): biochemical pActivity 6.89
- MNAT1 (MNAT1 component of CDK activating kinase): cellular pActivity 8.89
- CCNH (cyclin H): cellular pActivity 8.89
- KRAS (KRas proto-oncogene, GTPase): inhibitor; covalent; biochemical pActivity 7.08; cellular pActivity 8.0; drug target
- VHL (von Hippel-Lindau tumor suppressor): cellular pActivity 6.6
- CDK7 (cyclin dependent kinase 7): cellular pActivity 8.89
